Set: gab2
Species: Homo sapiens
Database: Harmonizome dataset GeneRIF Biological Term Annotations
Description: GRB2-associated binding protein 2. This gene is a member of the GRB2-associated binding protein (GAB) gene family. These proteins contain pleckstrin homology (PH) domain, and bind SHP2 tyrosine phosphatase and GRB2 adapter protein. They act as adapters for transmitting various signals in response to stimuli through cytokine and growth factor receptors, and T- and B-cell antigen receptors. The protein encoded by this gene is the principal activator of phosphatidylinositol-3 kinase in response to activation of the high affinity IgE receptor. Two alternatively spliced transcripts encoding different isoforms have been described for this gene. [provided by RefSeq, Nov 2009] (NCBI Entrez Gene Database, 9846)
Set type: biological term
Association: gene-biological term associations from literature-supported statements describing functions of genes
Measurement: association by literature curation

Genes (18):
NRAS, LYN, GSK3B, KIT, STAT5A, CBL, PTPN11, RPS6KA1, APOE, GRB2, HCK, GAB1, MAPK1, GAB2, IL22, MAPK3, PIK3R1, JAK2
